Transcription factor: Deaf1 (DEAF1, transcription factor)
Species: Mus musculus
Database: TFLink, small- and large-scale evidence

Targets (1):
Eif4g3
